# mitotic centrosome separation

Organism: Dictyostelium discoideum
Source: Gene Ontology annotations
Aspect: biological process
Evidence codes: IBA biological aspect of ancestor

Separation of duplicated centrosome components at the beginning of mitosis. The centriole pair within each centrosome becomes part of a separate microtubule organizing center that nucleates a radial array of microtubules called an aster. The two asters move to opposite sides of the nucleus to form the two poles of the mitotic spindle.

Genes annotated directly (1):
- nudE (Lis-interacting protein): involved in, IBA

Identifier: GO:0007100
Parent terms: is a centrosome separation; is a mitotic cell cycle process; part of mitotic nuclear division
